GO term: tRNA (adenine(58)-N1)-methyltransferase activity
Species: Dictyostelium discoideum
Database: Gene Ontology annotations
Description: Catalysis of the reaction: adenosine(58) in tRNA + S-adenosyl-L-methionine = H+ + N(1)-methyladenosine(58) in tRNA + S-adenosyl-L-homocysteine.
Identifier: GO:0160107
Synonyms: tRNA (adenine(58)-N(1))-methyltransferase activity; tRNA (m(1)A(58)) methyltransferase; tRNA m(1)A(58) methyltransferase
Parent terms: is a tRNA (adenine) methyltransferase activity
Aspect: molecular function
Evidence codes: IBA biological aspect of ancestor; IEA electronic annotation; ISS sequence or structural similarity

Genes annotated directly (1):
- trmt61 (tRNA (adenine-N(1)-)-methyltransferase catalytic subunit): enables, IEA; ISS; IBA
